Organism: Homo sapiens
Source: DSigDB
Evidence: kinase inhibitor profiling, Roche panel

Targets (1):
- CSNK1D (casein kinase 1 delta): Ki 10.0 nM

Compound: 6-(4-Fluorophenyl)-5-(Pyridin-4-Yl)-2,3-Dihydroimidazo[2,1-B][1,3]thiazole
